MED26 (mediator complex subunit 26) (part 4 of 5)
Homo sapiens, GTRD 20.06

Method: at least one ChIP-seq meta-cluster of the factor in the promoter, -1000 to +100 bp from the transcription start site

Bound genes, continued:
MLXIPL, MLYCD, MMAB, MMACHC, MMADHC, MMADHC-DT, MMD, MMEL1, MMP11, MMP14, MMP15, MMP17, MMP24OS, MMP25, MMP7, MMRN2, MMS22L, MMUT, MNAT1, MND1, MNS1, MNT, MNX1, MOAP1, MOB1A,
MOB1B, MOB3A, MOB3B, MOB3C, MOB4, MOCOS, MOCS1, MOCS2, MOCS2-DT, MOCS3, MOGS, MOK, MON1A, MON1B, MON2, MORC3, MORC4, MORF4L1, MORF4L2, MORN1, MORN3, MORN4, MORN5, MOSMO, MOSPD1,
MOSPD2, MOSPD3, MOV10, MOV10L1, MPC1, MPC2, MPDU1, MPDU1-AS1, MPDZ, MPG, MPHOSPH10, MPHOSPH10P1, MPHOSPH6, MPHOSPH9, MPI, MPLKIP, MPND, MPP1, MPP2, MPP3, MPP7, MPRIP, MPST, MPV17, MPV17L2,
MPZ, MPZL1, MR1, MRAS, MRE11, MRFAP1, MRFAP1L1, MRFAP1L2, MRGBP, MRI1, MRM1, MRM2, MRM3, MRNIP, MRNIP-DT, MROH1, MROH6, MROH8, MRPL1, MRPL10, MRPL11, MRPL12, MRPL13, MRPL14, MRPL15,
MRPL16, MRPL17, MRPL18, MRPL19, MRPL2, MRPL20, MRPL20-AS1, MRPL21, MRPL22, MRPL24, MRPL27, MRPL28, MRPL3, MRPL30, MRPL32, MRPL33, MRPL34, MRPL35, MRPL36, MRPL37, MRPL38, MRPL39, MRPL4, MRPL40, MRPL42,
MRPL43, MRPL44, MRPL45, MRPL46, MRPL47, MRPL48, MRPL49, MRPL50, MRPL51, MRPL52, MRPL53, MRPL53P1, MRPL54, MRPL55, MRPL57, MRPL58, MRPL9, MRPS10, MRPS11, MRPS12, MRPS14, MRPS15, MRPS16, MRPS17, MRPS18A,
MRPS18B, MRPS18C, MRPS2, MRPS21, MRPS22, MRPS23, MRPS24, MRPS25, MRPS26, MRPS27, MRPS28, MRPS30, MRPS30-DT, MRPS31, MRPS31P5, MRPS33, MRPS34, MRPS35, MRPS5, MRPS6, MRPS7, MRRF, MRS2, MRTFA, MRTFB,
MRTO4, MS4A13, MSANTD2, MSANTD2-AS1, MSANTD3, MSH2, MSH3, MSH5, MSH5-SAPCD1, MSH6, MSI1, MSI2, MSL1, MSL2, MSL3, MSL3P1, MSLN, MSMO1, MSMP, MSN, MSRB1, MSRB3, MST1, MST1R, MSTO1,
MSX1, MSX2, MT1E, MT1F, MT1X, MT2A, MTA1, MTA2, MTA3, MTAP, MTARC2, MTBP, MTCH1, MTCH2, MTCL1, MTCL2, MTCP1, MTERF1, MTERF2, MTERF3, MTERF4, MTF1, MTF2, MTFMT, MTG1,
MTG2, MTHFD1, MTHFD1L, MTHFD2, MTHFD2L, MTHFR, MTHFS, MTHFSD, MTIF2, MTIF3, MTLN, MTM1, MTMR1, MTMR10, MTMR11, MTMR12, MTMR14, MTMR2, MTMR3, MTMR4, MTMR8, MTMR9, MTO1, MTOR, MTPAP,
MTPN, MTR, MTRES1, MTREX, MTRF1, MTRF1L, MTRFR, MTRR, MTSS2, MTUS1, MTUS1-DT, MTX1, MTX2, MTX3, MUC1, MUC3A, MUL1, MUS81, MUTYH, MVB12A, MVB12B, MVD, MVK, MX1, MXD1,
MXD3, MXD4, MXI1, MYADM, MYBBP1A, MYBL1, MYBL2, MYBPC2, MYC, MYCBP, MYCBP2, MYCL, MYD88, MYDGF, MYEOV, MYG1, MYH10, MYH14, MYH9, MYH9-DT, MYL11, MYL12-AS1, MYL12A, MYL12B, MYL5,
MYL6, MYL6B, MYL6B-AS1, MYL9, MYLIP, MYLK, MYNN, MYO10, MYO15A, MYO15B, MYO18A, MYO19, MYO1B, MYO1B-AS1, MYO1C, MYO1E, MYO5B, MYO5C, MYO6, MYO7A, MYO9A, MYO9B, MYOF, MYOM2, MYOM3,
MYORG, MYPN, MYPOP, MYSM1, MYZAP, MZF1, MZT2A, MZT2B, N4BP2, N4BP2L2, N4BP3, NAA10, NAA15, NAA16, NAA20, NAA25, NAA30, NAA35, NAA38, NAA40, NAA50, NAA50P2, NAA60, NAA80, NAAA,
NAB1, NAB2, NABP1, NABP2, NACA, NACC2, NADK, NADK2, NAE1, NAF1, NAGA, NAGK, NAGLU, NAGPA, NAIF1, NALF2, NALT1, NAMPT, NAMPT-AS1, NANOS3, NANP, NANS, NAP1L1, NAP1L4, NAPA,
NAPB, NAPEPLD, NAPG, NAPRT, NARF, NARF-AS2, NARS1, NARS2, NASP, NAT1, NAT10, NAT9, NAV2, NAV3, NAXD, NAXE, NBAS, NBDY, NBEAL1, NBEAL2, NBN, NBPF11, NBPF12, NBPF14, NBPF15,
NBPF19, NBPF25P, NBPF26, NBPF3, NBR1, NBR2, NCAPD2, NCAPD3, NCAPG, NCAPG2, NCAPH, NCAPH2, NCBP1, NCBP2, NCBP2AS2, NCBP3, NCDN, NCEH1, NCF4-AS1, NCK1, NCK1-DT, NCK2, NCKAP1, NCKAP5L, NCKIPSD,
NCLN, NCOA1, NCOA2, NCOA3, NCOA4, NCOA5, NCOA6, NCOA7, NCOR1, NCOR2, NCS1, NCSTN, NDC80, NDE1, NDEL1, NDFIP1, NDFIP2, NDFIP2-AS1, NDOR1, NDRG1, NDRG2, NDRG4, NDST1, NDST2, NDST3,
NDUFA10, NDUFA11, NDUFA12, NDUFA13, NDUFA3, NDUFA5, NDUFA6, NDUFA6-DT, NDUFA7, NDUFA9, NDUFAB1, NDUFAF1, NDUFAF2, NDUFAF3, NDUFAF4, NDUFAF5, NDUFAF6, NDUFAF7, NDUFAF8, NDUFB1, NDUFB10, NDUFB11, NDUFB2, NDUFB3, NDUFB4,
NDUFB5, NDUFB6, NDUFB7, NDUFB8, NDUFB9, NDUFC1, NDUFC2, NDUFC2-KCTD14, NDUFS1, NDUFS2, NDUFS3, NDUFS4, NDUFS5, NDUFS6, NDUFS7, NDUFS8, NDUFV1, NDUFV1-DT, NDUFV2, NDUFV2-AS1, NDUFV3, NEAT1, NEBL, NECAB3, NECAP1,
NECAP2, NECTIN2, NECTIN3, NEDD1, NEDD4, NEDD4L, NEDD8, NEDD8-MDP1, NEGR1, NEIL1, NEIL2, NEIL3, NEK1, NEK10, NEK11, NEK2, NEK2-DT, NEK3, NEK4, NEK7, NEK8, NEK9, NELFA, NELFB, NELFCD,
NELFE, NEMF, NEMP1, NEMP2, NEMP2-DT, NENF, NEO1, NEPRO-AS1, NET1, NEU1, NEU3, NEURL1B, NEURL2, NEURL3, NEURL4, NF1, NF2, NFAT5, NFATC1, NFATC2, NFATC2IP, NFATC3, NFATC4, NFE2, NFE2L1,
NFE2L1-DT, NFE2L2, NFE2L3, NFIA, NFIB, NFIC, NFIL3, NFIX, NFKB1, NFKB2, NFKBIA, NFKBIB, NFKBID, NFKBIE, NFKBIL1, NFKBIZ, NFRKB, NFS1, NFU1, NFX1, NFXL1, NFYB, NFYC, NGDN, NGEF,
NGFR, NGLY1, NGRN, NHEJ1, NHERF1, NHLRC2, NHLRC3, NHP2, NHS, NHSL1, NIBAN2, NIBAN3, NICN1, NICOL1, NIF3L1, NIFK, NIFKP2, NIN, NINJ1, NINJ2-AS1, NINL, NIP7, NIPA1, NIPA2, NIPAL2,
NIPAL3, NIPBL, NIPSNAP1, NIPSNAP2, NIPSNAP3A, NISCH, NIT1, NIT2, NKAIN4, NKAP, NKAPD1, NKAPP1, NKD2, NKIRAS1, NKIRAS2, NKRF, NKTR, NKX2-8, NKX3-2, NLE1, NLGN1, NLGN2, NLK, NLN, NLRC5,
NLRP10, NLRP14, NLRP2, NLRP3, NLRP7, NLRX1, NMB, NMD3, NME1, NME1-NME2, NME2, NME3, NME4, NME6, NME7, NME9, NMNAT1, NMNAT3, NMRAL1, NMRK1, NMT1, NMT2, NMUR1, NOA1, NOAZFP,
NOB1, NOC2L, NOC3L, NOC4L, NOCT, NOD1, NOD2, NOL10, NOL11, NOL12, NOL3, NOL6, NOL7, NOL8, NOL9, NOLC1, NOM1, NOMO2, NONO, NOP14, NOP16, NOP2, NOP53, NOP56, NOP58,
NOP9, NOPCHAP1, NORAD, NOS1AP, NOS3, NOSIP, NOTCH1, NOTCH2, NOVA2, NOX5, NOXA1, NOXO1, NPAS1, NPAT, NPC1, NPC2, NPDC1, NPEPPS, NPHP1, NPHP3, NPHP3-ACAD11, NPHP4, NPIPB2, NPLOC4, NPM1,
NPM3, NPR3, NPRL2, NPRL3, NPTN, NPTX1, NPTXR, NPW, NQO1, NQO1-DT, NQO2, NQO2-AS1, NR1D2, NR1H2, NR1H3, NR2C1, NR2C2, NR2C2AP, NR2F1, NR2F1-AS1, NR2F2, NR2F6, NR3C1, NR3C2, NR4A1,
NR4A2, NR4A3, NR6A1, NRARP, NRAV, NRBF2, NRBP1, NRBP2, NRDC, NRDE2, NREP, NRF1, NRG1, NRG1-IT1, NRG4, NRGN, NRM, NRSN2, NRSN2-AS1, NRXN2, NSA2, NSD1, NSD2, NSD3, NSDHL,
NSFL1C, NSL1, NSMAF, NSMCE1, NSMCE1-DT, NSMCE2, NSMCE3, NSMCE4A, NSMF, NSRP1, NSUN2, NSUN3, NSUN4, NSUN5, NSUN6, NT5C, NT5C2, NT5C3A, NT5C3B, NT5DC1, NT5DC2, NT5E, NT5M, NTAN1, NTAQ1,
NTF4, NTHL1, NTMT1, NTN1, NTNG2, NTPCR, NTSR1, NUAK2, NUB1, NUBP1, NUBP2, NUBPL, NUCB1, NUCB2, NUCKS1, NUCLEOLIN, NUDC, NUDCD1, NUDCD2, NUDT1, NUDT12, NUDT13, NUDT16, NUDT16-DT, NUDT16L1,
NUDT17, NUDT18, NUDT19, NUDT2, NUDT21, NUDT22, NUDT4, NUDT5, NUDT6, NUDT7, NUDT8, NUDT9, NUF2, NUFIP1, NUFIP2, NUMA1, NUMBL, NUP107, NUP133, NUP153, NUP155, NUP160, NUP188, NUP205, NUP210,
NUP214, NUP35, NUP37, NUP42, NUP43, NUP50, NUP50-DT, NUP54, NUP58, NUP62, NUP62CL, NUP85, NUP88, NUP93, NUP93-DT, NUP98, NUS1, NUSAP1, NUTF2, NUTM2A-AS1, NUTM2B-AS1, NVL, NXF1, NXN, NXNL2,
NXPE3, NXT1, NXT2, NYAP1, OARD1, OAS3, OASL, OAT, OAZ1, OAZ2, OAZ3, OBSCN-AS1, OCEL1, OCIAD1, OCIAD2, OCLN, OCRL, ODAD1, ODAD3, ODAD4, ODC1, ODF2, ODF2L, ODR4, OFD1,
OFD1P17, OGA, OGDHL, OGFOD1, OGFOD2, OGFOD3, OGFR, OGG1, OGT, OIP5, OIP5-AS1, OLA1, OLFM2, OLFML2A, OLFML2B, OLMALINC, ONECUT2, OPA1, OPA3, OPLAH, OPN3, OPRL1, OPTN, OR1X5P, OR51B5,
ORAI1, ORAI3, ORC1, ORC2, ORC3, ORC4, ORC5, ORC6, ORMDL1, ORMDL2, ORMDL3, OS9, OSBP, OSBP2, OSBPL11, OSBPL1A, OSBPL3, OSBPL5, OSBPL6, OSBPL7, OSBPL8, OSBPL9, OSCAR, OSCP1, OSER1,
OSER1-DT, OSGEP, OSGEPL1, OSGEPL1-AS1, OSGIN1, OSGIN2, OSMR, OSR1, OSR2, OST4, OSTC, OSTF1, OSTM1, OTUB1, OTUB2, OTUD1, OTUD3, OTUD4, OTUD5, OTUD7A, OTUD7B, OTULIN, OTULIN-DT, OTULINL, OTX1,
OVOL1, OVOS2P, OXA1L, OXA1L-DT, OXCT1, OXLD1, OXNAD1, OXR1, OXSM, OXSR1, P2RX4, P2RY1, P2RY2, P3H1, P3H3, P3H4, P4HA1, P4HA2, P4HA3, P4HB, P4HTM, PA2G4, PAAF1, PABIR1, PABIR2,
PABIR3, PABPC1, PABPC1L, PABPC4, PABPC4-AS1, PABPN1, PACC1, PACRGL, PACS2, PACSIN2, PACSIN3, PADI4, PAF1, PAFAH1B1, PAFAH1B2, PAFAH1B3, PAFAH2, PAG1, PAGR1, PAH, PAICS, PAIP1, PAIP2, PAIP2B, PAK1,
PAK1IP1, PAK2, PAK4, PAK6-AS1, PALB2, PALD1, PALLD, PALS2, PAM, PAM16, PAN2, PAN3, PANK1, PANK1-AS1, PANK2, PANK3, PANK4, PANX1, PANX2, PAOX, PAPOLA, PAPSS1, PAPSS2, PAQR3, PAQR4,
PAQR5, PAQR5-DT, PAQR8, PAQR9, PAQR9-AS1, PARAIL, PARD3, PARD6A, PARD6B, PARG, PARGP1, PARK7, PARL, PARN, PARP1, PARP10, PARP11, PARP12, PARP14, PARP16, PARP2, PARP3, PARP4, PARP6, PARP8,
PARP9, PARPBP, PARS2, PARVB, PASK, PATJ, PATL1, PATL1-DT, PATL2, PAWR, PAWRP1, PAX2, PAX6, PAX8, PAX8-AS1, PAX9, PAXBP1, PAXBP1-AS1, PAXIP1, PAXIP1-DT, PBDC1, PBK, PBRM1, PBX1, PBX2,
PBX3, PBXIP1, PCAT7, PCBD1, PCBD2, PCBP1, PCBP1-AS1, PCBP2, PCBP3, PCBP4, PCCA, PCCB, PCDH19, PCDHAC2, PCDHGA10, PCDHGC3, PCED1A, PCF11, PCGF1, PCGF3, PCGF3-AS1, PCGF5, PCID2, PCIF1, PCK2,
PCLAF, PCM1, PCMT1, PCMTD1, PCNA, PCNP, PCNT, PCNX1, PCNX2, PCNX4, PCNX4-DT, PCOLCE2, PCSK4, PCSK5, PCSK6, PCSK6-AS1, PCSK7, PCTP, PCYOX1, PCYOX1L, PCYT1A, PCYT2, PDAP1, PDCD10, PDCD11,
PDCD2, PDCD2L, PDCD4, PDCD5, PDCD6, PDCD6IP, PDCD7, PDCL, PDCL3, PDE3B, PDE4A, PDE4B, PDE4C, PDE4DIP, PDE4DIPP6, PDE6D, PDE7A, PDF, PDGFA, PDGFA-DT, PDGFB, PDGFC, PDHA1, PDHB, PDHX,
PDIA3, PDIA4, PDIA5, PDIA6, PDIK1L, PDK1, PDK2, PDK3, PDK4, PDLIM1, PDLIM2, PDLIM3, PDLIM4, PDLIM5, PDLIM7, PDP1, PDP2, PDPR, PDPR2P, PDRG1, PDS5A, PDS5B, PDSS1, PDSS2, PDX1,
PDXDC1, PDXDC2P, PDXDC2P-NPIPB14P, PDXK, PDXP, PDXP-DT, PDZD11, PDZD2, PDZD7, PDZD8, PDZD9, PEAK1, PEBP1, PEBP4, PEDS1, PEDS1-UBE2V1, PEF1, PEG10, PELI3, PELO-AS1, PELP1, PELP1-DT, PEMT, PEPD, PER1,
PER2, PER3, PES1, PET100, PET117, PEX1, PEX10, PEX11G, PEX12, PEX13, PEX14, PEX16, PEX19, PEX2, PEX26, PEX3, PEX39, PEX6, PEX7, PFDN1, PFDN2, PFDN4, PFDN5, PFDN6, PFKFB2,
PFKFB3, PFKFB3-AS1, PFKL, PFKM, PFKP, PFN1, PFN2, PFN4, PGAM1, PGAM5, PGAP1, PGAP2, PGAP3, PGAP4, PGBD1, PGBD2, PGBD4, PGD, PGF, PGGHG, PGGT1B, PGK1, PGLS, PGLS-DT, PGM1,
PGM2, PGM3, PGP, PGRMC2, PGS1, PHACTR2, PHACTR4, PHAF1, PHAX, PHB1, PHB2, PHC2, PHC3, PHF1, PHF10, PHF13, PHF14, PHF19, PHF2, PHF20, PHF20L1, PHF21A, PHF21B, PHF23, PHF3,
PHF5A, PHF6, PHF7, PHF8, PHGDH, PHIP, PHKA1, PHKA2, PHKB, PHKG2, PHLDA1, PHLDA1-AS1, PHLDA2, PHLDA3, PHLDB1, PHLDB2, PHLPP1, PHLPP2, PHOSPHO2, PHPT1, PHRF1, PHTF1, PHTF2, PHYH, PHYHIP,
PHYKPL, PI4K2A, PI4K2B, PI4KA, PI4KB, PIAS1, PIAS2, PIAS4, PIBF1, PICALM, PICK1, PIDD1, PIERCE1, PIEZO1, PIF1, PIGA, PIGB, PIGBOS1, PIGC, PIGF, PIGG, PIGH, PIGK, PIGL, PIGM,
PIGN, PIGO, PIGO-AS1, PIGP, PIGQ, PIGS, PIGT, PIGU, PIGV, PIGW, PIGX, PIGZ, PIH1D1, PIH1D2, PIK3AP1, PIK3C2A, PIK3C3, PIK3CA, PIK3CA-DT, PIK3CB, PIK3CD, PIK3CD-AS2, PIK3IP1, PIK3R1, PIK3R2,
PIK3R4, PIKFYVE, PIM1, PIM2, PIM3, PIMREG, PIN1, PIN1-DT, PIN4, PINX1, PIP4K2A, PIP4K2B, PIP4K2C, PIP4P1, PIP4P2, PIP5K1A, PIP5K1C, PIP5KL1, PIPOX, PIR, PISD, PITHD1, PITPNA, PITPNA-AS1, PITPNB,
PITPNC1, PITPNM1, PITPNM2, PITRM1, PITX1, PITX2, PITX3, PIWIL4, PJA1, PJA2, PJVK, PKD1, PKD1-AS1, PKD1L2, PKD2, PKIB, PKM, PKMYT1, PKN1, PKN2, PKN3, PKNOX1, PKNOX2, PKP2, PKP3,
PKP4, PLA2G12A, PLA2G4C, PLA2G4E-AS1, PLA2G6, PLAA, PLAAT3, PLAC8, PLAG1, PLAGL1, PLAGL2, PLAT, PLAU, PLAUR, PLB1, PLBD2, PLCB2, PLCB3, PLCB4, PLCD3, PLCG1, PLCG1-AS1, PLCL2, PLCXD1, PLCXD2,
PLD2, PLD3, PLD6, PLEC, PLEK2, PLEKHA1, PLEKHA2, PLEKHA3, PLEKHA4, PLEKHA5, PLEKHA6, PLEKHA8, PLEKHA8P1, PLEKHB1, PLEKHB2, PLEKHF1, PLEKHF2, PLEKHG2, PLEKHG3, PLEKHG4, PLEKHG5, PLEKHG6, PLEKHH1, PLEKHH2, PLEKHH3,
PLEKHJ1, PLEKHM1, PLEKHM1P1, PLEKHM2, PLEKHM3, PLEKHO2, PLGRKT, PLIN2, PLIN3, PLIN5, PLK1, PLK2, PLK3, PLK4, PLOD1, PLOD2, PLP2, PLPBP, PLPP1, PLPP2, PLPP5, PLPPR2, PLRG1, PLS1, PLS3,
PLSCR1, PLSCR3, PLSCR4, PLXDC1, PLXNA3, PLXNB1, PLXNB2, PLXNB3, PLXND1, PMAIP1, PMEL, PMF1, PMF1-BGLAP, PMM1, PMP22, PMPCA, PMPCB, PMS1, PMS2, PMS2CL, PMS2P3, PMS2P4, PMVK, PNCK, PNISR,
PNKD, PNKP, PNMA1, PNN, PNO1, PNP, PNPLA2, PNPLA3, PNPLA4, PNPLA6, PNPLA7, PNPLA8, PNPO, PNPT1, PNRC1, PNRC1-DT, PNRC2, POC1A, POC5, PODXL, POFUT1, POFUT2, POFUT3, POFUT4, POGK,
POGLUT1, POGLUT2, POGZ, POLA1, POLA2, POLB, POLD1, POLD2, POLD3, POLD4, POLDIP2, POLDIP3, POLE, POLE2, POLE3, POLE4, POLG, POLG-DT, POLG2, POLH, POLI, POLK, POLL, POLM, POLN,
POLQ, POLR1A, POLR1B, POLR1C, POLR1E, POLR1F, POLR1G, POLR1H, POLR1HASP, POLR2B, POLR2C, POLR2D, POLR2E, POLR2F, POLR2F-AS1, POLR2G, POLR2H, POLR2I, POLR2J, POLR2J3-UPK3BL2, POLR2J4, POLR2K, POLR2L, POLR2M, POLR3A,
POLR3B, POLR3C, POLR3D, POLR3E, POLR3F, POLR3G, POLR3GL, POLR3H, POLR3K, POLRMT, POM121, POM121C, POMGNT1, POMGNT2, POMK, POMP, POMT1, POMT2, POMZP3, PON2, PON3, POP1, POP4, POP5, POP7,
POPDC1, POPDC1-AS1, POR, PORCN, POT1, POTEF, POU2F1, POU2F3, POU6F1, PPA1, PPA2, PPAN, PPAN-P2RY11, PPARA, PPARD, PPARG, PPAT, PPCDC, PPCS, PPDPF, PPEF1, PPFIA1, PPFIA3, PPFIA4, PPFIBP1,
PPHLN1, PPIA, PPIB, PPIC, PPID, PPIE, PPIEL, PPIF, PPIG, PPIH, PPIL2, PPIL3, PPIL4, PPIL6, PPIP5K2, PPL, PPM1A, PPM1B, PPM1D, PPM1F, PPM1G, PPM1H, PPM1J, PPM1L, PPM1M,
PPM1N, PPME1, PPOX, PPP1CA, PPP1CB, PPP1CC, PPP1R10, PPP1R11, PPP1R12A, PPP1R12B, PPP1R12C, PPP1R13B, PPP1R13B-DT, PPP1R13L, PPP1R14B, PPP1R14B-AS1, PPP1R14C, PPP1R15A, PPP1R15B, PPP1R16A, PPP1R18, PPP1R1C, PPP1R2, PPP1R21, PPP1R26,
PPP1R26-AS1, PPP1R35, PPP1R37, PPP1R3B, PPP1R3D, PPP1R3E, PPP1R3F, PPP1R42, PPP1R7, PPP1R8, PPP1R9A, PPP2CA, PPP2CB, PPP2R1A, PPP2R1B, PPP2R2A, PPP2R2D, PPP2R3A, PPP2R3B, PPP2R3C, PPP2R5A, PPP2R5C, PPP2R5D, PPP2R5E, PPP3CA,
PPP3CA-DT, PPP3CB, PPP3CB-AS1, PPP3CC, PPP3R1, PPP4C, PPP4R1, PPP4R2, PPP4R3A, PPP4R3B, PPP4R3B-DT, PPP4R4, PPP5C, PPP5D1P, PPP6C, PPP6R1, PPP6R2, PPP6R3, PPRC1, PPT1, PPT2, PPT2-EGFL8, PPTC7, PPWD1, PQBP1,
PRAF2, PRAME, PRAME-AS, PRANCR, PRC1, PRCC, PRCP, PRDM1, PRDM10, PRDM10-DT, PRDM11, PRDM15, PRDM16, PRDM16-DT, PRDM2, PRDM4, PRDX1, PRDX2, PRDX3, PRDX4, PRDX5, PRDX6, PREB, PRECSIT, PRELID1,
PRELID2, PRELID3A, PRELID3B, PREP, PREPL, PREX1, PRH1, PRH1-PRR4, PRICKLE3, PRIM1, PRIM2, PRIMA1, PRIMPOL, PRKAA1, PRKAB1, PRKAB1-AS1, PRKAB2, PRKACA, PRKACB, PRKAG1, PRKAG2, PRKAR1A, PRKAR2A, PRKAR2A-AS1, PRKAR2B,
PRKCA, PRKCE, PRKCH, PRKCQ, PRKCQ-AS1, PRKCSH, PRKCZ, PRKD2, PRKD3, PRKD3-DT, PRKDC, PRKG1-AS1, PRKG2, PRKRA, PRKRIP1, PRKX, PRMT1, PRMT2, PRMT2IP, PRMT3, PRMT5, PRMT5-DT, PRMT6, PRMT7, PRMT9,
PROCA1, PROCR, PRODHLP, PROM1, PRORP, PRORSD1P, PROS1, PROSER1, PROSER2, PROSER3, PRP4K, PRPF18, PRPF19, PRPF3, PRPF31, PRPF38A, PRPF38B, PRPF39, PRPF39-DT, PRPF4, PRPF40A, PRPF40B, PRPF6, PRPS1, PRPS2,
PRPSAP1, PRPSAP2, PRR11, PRR12, PRR13, PRR14, PRR14L, PRR15, PRR3, PRR4, PRR5, PRR5-ARHGAP8, PRR7, PRRC1, PRRC2A, PRRC2B, PRRC2C, PRRG1, PRRG2, PRRG4, PRRT1, PRRT3-AS1, PRRT4, PRRX2, PRSS16,
PRSS27, PRSS3, PRSS30P, PRSS51, PRUNE1, PRXL2A, PRXL2B, PSAT1, PSCA, PSD, PSD3, PSEN1, PSEN2, PSENEN, PSIP1, PSKH1, PSMA1, PSMA2, PSMA3, PSMA3-AS1, PSMA4, PSMA5, PSMA6, PSMA7, PSMB1,
PSMB10, PSMB2, PSMB3, PSMB4, PSMB5, PSMB6, PSMB7, PSMB8, PSMB9, PSMC1, PSMC2, PSMC3, PSMC3IP, PSMC4, PSMC5, PSMC6, PSMD1, PSMD10, PSMD11, PSMD12, PSMD13, PSMD14, PSMD14-DT, PSMD2, PSMD3,
PSMD4, PSMD5, PSMD6, PSMD7, PSMD7-DT, PSMD8, PSMD9, PSME2, PSME3, PSME3IP1, PSME4, PSMF1, PSMG1, PSMG2, PSMG3, PSMG3-AS1, PSMG4, PSORS1C1, PSPC1, PSPH, PSRC1, PSTK, PSTPIP2, PTAR1, PTBP1,
PTBP2, PTBP3, PTCD1, PTCD2, PTCD3, PTCH1, PTDSS1, PTDSS2, PTEN, PTGER4, PTGES, PTGES2, PTGES2-DT, PTGES3, PTGES3L, PTGES3L-AARSD1, PTGR1, PTGR2, PTK2, PTK2B, PTK7, PTMA, PTMS, PTOV1, PTOV1-AS1,
PTP4A1, PTP4A2, PTP4A3, PTPA, PTPDC1, PTPMT1, PTPN1, PTPN11, PTPN12, PTPN13, PTPN14, PTPN18, PTPN2, PTPN21, PTPN23, PTPN23-DT, PTPN3, PTPN4, PTPN6, PTPN9, PTPRA, PTPRE, PTPRF, PTPRG, PTPRH,
PTPRJ, PTPRK, PTPRM, PTPRS, PTPRU, PTRH1, PTRH2, PTRHD1, PTS, PTTG1, PTTG1IP, PUDP, PUF60, PUM1, PUM2, PUM3, PURA, PURB, PURG, PURPL, PUS1, PUS10, PUS3, PUS7L, PUSL1,
PVR, PVT1, PWP1, PWP2, PWWP2A, PWWP3A, PWWP3B, PXDC1, PXK, PXMP2, PXN, PXN-AS1, PXT1, PXYLP1, PYCR1, PYCR2, PYCR3, PYGB, PYGL, PYGO2, PYM1, PYROXD1, PYROXD2, PYURF, PYY,
QARS1, QDPR, QKI, QNG1, QPCTL, QRICH1, QRSL1, QSER1, QSOX1, QSOX2, QTGAL, QTRT1, QTRT2, R3HCC1, R3HCC1L, R3HDM1, R3HDM2, R3HDM2-DT, R3HDM4, RAB10, RAB11A, RAB11B, RAB11B-AS1, RAB11FIP1, RAB11FIP2,
RAB11FIP3, RAB11FIP4, RAB11FIP5, RAB12, RAB13, RAB14, RAB17, RAB17-DT, RAB18, RAB1A, RAB1B, RAB20, RAB21, RAB22A, RAB23, RAB24, RAB25, RAB26, RAB27A, RAB27B, RAB28, RAB29, RAB2A, RAB2B, RAB30,
RAB30-DT, RAB31, RAB33B, RAB33B-AS1, RAB35, RAB35-AS1, RAB37, RAB38, RAB3A, RAB3D, RAB3GAP1, RAB3GAP2, RAB3IP, RAB3IP-DT, RAB40B, RAB40C, RAB4A, RAB4A-AS1, RAB4B, RAB5A, RAB5B, RAB5C, RAB5IF, RAB6A, RAB6B,
RAB7A, RAB8A, RAB8B, RAB9A, RABAC1, RABEP1, RABEP2, RABEPK, RABGAP1, RABGAP1L, RABGAP1L-DT, RABGEF1, RABGGTA, RABGGTB, RABL2A, RABL2B, RABL3, RABL6, RAC2, RAC3, RACGAP1, RACK1, RAD1, RAD17, RAD18,
RAD21, RAD21-AS1, RAD21L1, RAD23A, RAD23B, RAD50, RAD51, RAD51-AS1, RAD51AP1, RAD51AP2, RAD51B, RAD51C, RAD51D, RAD52, RAD54B, RAD54L, RAD9A, RAD9B, RADIL, RADX, RAE1, RAET1E, RAET1K, RAET1L, RAF1,
RAG1, RAI1, RAI14, RALA, RALB, RALBP1, RALGAPA1, RALGAPA1P1, RALGAPA2, RALGAPB, RALGDS, RALGPS2, RALY, RAMAC, RAMACL, RAN, RANBP1, RANBP10, RANBP17, RANBP2, RANBP3, RANBP3-DT, RANBP6, RANBP9, RANGAP1,
RANGRF, RAP1B, RAP1GAP, RAP1GAP2, RAP1GDS1, RAP2A, RAP2B, RAP2C-AS1, RAPGEF6, RAPGEFL1, RAPH1, RARA, RARG, RARS1, RARS2, RASA1, RASA2, RASAL1, RASAL2, RASAL2-AS1, RASGEF1B, RASGRF1, RASGRP2, RASIP1, RASL10A,
RASL11A, RASSF1, RASSF1-AS1, RASSF2, RASSF4, RASSF5, RASSF6, RASSF7, RASSF8, RASSF8-AS1, RAVER1, RAVER2, RB1, RB1-DT, RB1CC1, RBAK, RBAK-RBAKDN, RBBP4, RBBP5, RBBP6, RBBP7, RBBP8, RBBP9, RBCK1, RBFA,
RBFOX2, RBKS, RBL1, RBL2, RBM10, RBM12, RBM12B, RBM12B-DT, RBM14, RBM14-RBM4, RBM15, RBM15-AS1, RBM15B, RBM17, RBM18, RBM19, RBM22, RBM23, RBM25, RBM26, RBM26-AS1, RBM27, RBM27-POU4F3, RBM28, RBM3,
RBM33, RBM33-DT, RBM34, RBM38, RBM39, RBM4, RBM42, RBM45, RBM47, RBM48, RBM4B, RBM5, RBM6, RBM7, RBM8A, RBMS1, RBMX, RBMX2, RBP1, RBPJ, RBPMS2, RBSN, RBX1, RC3H1, RC3H1-DT,
RC3H2, RCAN1, RCAN2, RCAN2-DT, RCAN3, RCBTB1, RCBTB2, RCC1, RCC1L, RCC2, RCCD1, RCE1, RCHY1, RCL1, RCN1, RCN2, RCOR1, RCOR2, RCOR3, RDH10, RDH10-AS1, RDH11, RDH13, RDM1, RDM1P5,
RDUR, RDX, RECK, RECQL, RECQL4, RECQL5, REEP1, REEP3, REEP4, REEP5, REEP6, REL, REL-DT, RELA, RELCH, RELL1, RELL2, RELT, REPIN1, REPS1, REPS2, RER1, RERE, RERG, RESF1,
RET, RETREG1, RETREG2, RETREG3, RETSAT, REV1, REV3L, REX1BD, REXO1, REXO2, REXO4, REXO5, RF02164, RFC1, RFC2, RFC3, RFC4, RFC5, RFESD, RFFL, RFK, RFNG, RFT1, RFTN1, RFWD3,
RFX1, RFX2, RFX3, RFX5, RFX7, RFXANK, RGCC, RGL1, RGL2, RGL3, RGMA, RGMB-AS1, RGP1, RGS10, RGS12, RGS16, RGS19, RGS2, RGS20, RGS22, RGS3, RGS5, RGS9, RGS9BP, RHBDD1,
RHBDD2, RHBDD3, RHBDF1, RHBDF2, RHBDL3, RHBG, RHCE, RHEB, RHEBL1, RHNO1, RHOA, RHOB, RHOBTB1, RHOBTB2, RHOBTB3, RHOC, RHOD, RHOF, RHOG, RHOQ, RHOT1, RHOT2, RHPN1, RHPN1-AS1, RHPN2,
RIBC1, RIBC2, RIC1, RIC8A, RIC8B, RICTOR, RIDA, RIF1, RILP, RILPL2, RIMOC1, RIMS3, RIN1, RIN3, RING1, RINL, RINT1, RIOK1, RIOK2, RIOK3, RIOX1, RIOX2, RIPK1, RIPK2, RIPK4,
RIPOR1, RITA1, RLF, RLIG1, RLIM, RMC1, RMDN1, RMDN3, RMI1, RMI2, RMND1, RMND5B, RMP24, RMP64, RMRP, RN7SKP114, RN7SKP175, RN7SL1, RN7SL2, RN7SL3, RN7SL521P, RN7SL525P, RN7SL663P, RN7SL736P, RN7SL832P,
RNA5S17, RNA5SP146, RNA5SP155, RNA5SP158, RNA5SP174, RNA5SP194, RNA5SP21, RNA5SP283, RNA5SP284, RNA5SP286, RNA5SP351, RNA5SP410, RNA5SP528, RNA5SP532, RNASEH1, RNASEH1-DT, RNASEH2A, RNASEH2B, RNASEH2C, RNASEK, RNASEK-C17orf49, RND1, RND2, RND3, RNF10,
RNF103, RNF103-CHMP3, RNF11, RNF111, RNF113A, RNF114, RNF115, RNF121, RNF122, RNF123, RNF126, RNF128, RNF13, RNF130, RNF135, RNF138, RNF139, RNF139-DT, RNF14, RNF141, RNF144A, RNF145, RNF146, RNF149, RNF157,
RNF166, RNF167, RNF168, RNF169, RNF170, RNF181, RNF185, RNF19A, RNF19B, RNF2, RNF20, RNF207, RNF213, RNF213-AS1, RNF214, RNF215, RNF216P1, RNF217, RNF217-AS1, RNF220, RNF24, RNF25, RNF26, RNF31, RNF32,
RNF32-DT, RNF34, RNF38, RNF4, RNF40, RNF41, RNF43, RNF44, RNF5, RNF6, RNF7, RNF8, RNFT1, RNFT1-DT, RNFT2, RNGTT, RNH1, RNMT, RNPC3, RNPC3-DT, RNPEP, RNPEPL1, RNPS1, RNU1-2, RNU1-5P,
RNU1-67P, RNU1-6P, RNU11, RNU12, RNU2-17P, RNU2-37P, RNU2-51P, RNU2-63P, RNU4-1, RNU4-2, RNU4ATAC, RNU5A-1, RNU5A-8P, RNU5B-1, RNU5D-1, RNU5E-1, RNU5E-4P, RNU5E-6P, RNU5F-1, RNU6-1, RNU6-1160P, RNU6-189P, RNU6-2, RNU6-316P, RNU6-42P,
RNU6-491P, RNU6-564P, RNU6-7, RNU6-8, RNU6-821P, RNU6-826P, RNU6-9, RNU6-92P, RNU6-951P, RNU6-952P, RNU6ATAC, RNU6ATAC32P, RNU7-1, RNU7-27P, RNVU1-14, RNVU1-15, RNVU1-18, RNVU1-19, RNVU1-2, RNVU1-21, RNVU1-22, RNVU1-26, RNVU1-27, RNVU1-28, RNVU1-2A,
RNVU1-3, RNVU1-31, RNVU1-34, RNVU1-4, RNVU1-6, RNVU1-7, RNY1, RNY4, RO60, ROBO3, ROCK1, ROCK1P1, ROCK2, ROM1, ROMO1, ROPN1L, ROR1, ROR2, RORA-AS1, RP9, RP9P, RPA1, RPA2, RPA3, RPAIN,
RPAP1, RPAP2, RPAP3, RPE, RPF1, RPF2, RPGR, RPGRIP1L, RPH3AL, RPIA, RPL10, RPL10A, RPL11, RPL12, RPL13, RPL13A, RPL13P5, RPL14, RPL15, RPL17, RPL17-C18orf32, RPL18, RPL18A, RPL19, RPL21,
RPL22, RPL22L1, RPL23, RPL23A, RPL23AP7, RPL23AP79, RPL23AP82, RPL24, RPL26, RPL26L1, RPL26L1-AS1, RPL27, RPL27A, RPL28, RPL29, RPL3, RPL30, RPL31, RPL32, RPL32P3, RPL34, RPL34-DT, RPL35, RPL35A, RPL36,
RPL36A, RPL36A-HNRNPH2, RPL36AL, RPL37, RPL37A, RPL37A-DT, RPL38, RPL39, RPL4, RPL41, RPL5, RPL6, RPL7, RPL7A, RPL7L1, RPL7L1P8, RPL8, RPL9, RPLP0, RPLP1, RPLP2, RPN1, RPN2, RPP14, RPP21,
RPP25, RPP25L, RPP30, RPP38, RPP38-DT, RPP40, RPPH1, RPRD1A, RPRD1B, RPRD2, RPRML, RPS10, RPS10-NUDT3, RPS11, RPS12, RPS13, RPS14, RPS15, RPS15A, RPS15P2, RPS16, RPS17, RPS18, RPS19, RPS19BP1,
RPS2, RPS20, RPS21, RPS21-DT, RPS23, RPS24, RPS25, RPS26, RPS27, RPS27A, RPS27L, RPS28, RPS29, RPS2P46, RPS3, RPS3A, RPS4X, RPS4XP16, RPS5, RPS6, RPS6KA1, RPS6KA2, RPS6KA2-IT1, RPS6KA3, RPS6KA4,
RPS6KA5, RPS6KB1, RPS6KB2, RPS6KC1, RPS6KL1, RPS6P8, RPS7, RPS8, RPS9, RPSA, RPSAP31, RPTOR, RPUSD1, RPUSD2, RPUSD3, RPUSD4, RRAGA, RRAGB, RRAGC-DT, RRAGD, RRAS, RRAS2, RRBP1, RREB1, RRM1,
RRM2, RRM2B, RRN3, RRN3P1, RRP1, RRP12, RRP15, RRP1B, RRP36, RRP7A, RRP7BP, RRP8, RRP9, RRS1, RRS1-DT, RSAD2, RSBN1, RSBN1L, RSF1, RSL1D1, RSL24D1, RSPH1, RSPH1-DT, RSPH3, RSPH4A,
RSRC1, RSRC2, RSRP1, RSU1, RTBDN, RTBDN-AS1, RTCA, RTCB, RTEL1, RTEL1-TNFRSF6B, RTF1, RTF2, RTKN, RTKN2, RTL10, RTL6, RTL8A, RTL8C, RTN2, RTN3, RTN4, RTN4IP1, RTN4RL2, RTRAF, RTTN,
RUBCN, RUFY1, RUFY2, RUFY4, RUMY1, RUMY4, RUNDC1, RUNX3, RUSC1, RUSC1-AS1, RUSC2, RUSF1, RUSF1-DT, RUVBL1, RUVBL1-AS1, RUVBL2, RWDD1, RWDD2A, RWDD2B, RWDD3, RWDD3-DT, RWDD4, RXFP4, RXRA, RXRB,
RXYLT1, RYK, S100A1, S100A10, S100A11, S100A13, S100A16, S100A2, S100A4, S100PBP, S1PR2, S1PR5, SAAL1, SAC3D1, SACK1D, SACK1F, SACK1G, SACK1H, SACM1L, SACS, SAE1, SAFB, SAFB2, SAMD10, SAMD13,
SAMD14, SAMD15, SAMD3, SAMD4B, SAMD8, SAMM50, SAMTOR, SAP130, SAP18, SAP30, SAP30-DT, SAP30BP, SAP30L, SAP30L-AS1, SAPCD2, SAPCD2P4, SAR1A, SAR1B, SARAF, SARDH, SARNP, SARS2, SART1, SART3, SASH1,
SASS6, SAT1, SAT1-DT, SAT2, SATB1, SATB2, SAV1, SAXO1, SAXO2, SAXO5, SAXO6, SAYSD1, SBDS, SBDSP1, SBF1, SBF2, SBF2-AS1, SBK1, SBNO1, SBNO1-AS1, SBNO2, SC5D, SCAANT1, SCAF1, SCAF11,
SCAF4, SCAF8, SCAI, SCAMP1, SCAMP1-AS1, SCAMP2, SCAMP3, SCAMP4, SCAMP5, SCAP, SCAPER, SCARB1, SCARB2, SCARNA13, SCARNA16, SCARNA17, SCARNA2, SCAT1, SCD, SCD5, SCFD1, SCFD2, SCIRT, SCLT1, SCLY,
SCMH1-DT, SCN1B, SCN4B, SCN5A, SCN8A, SCO1, SCO2, SCOC, SCP2, SCPEP1, SCRIB, SCRN1, SCRN2, SCRN3, SCTR-AS1, SCUBE1-AS1, SCYL1, SCYL2, SCYL3, SDAD1, SDAD1P1, SDC3, SDC4, SDCBP, SDCBP2,
SDCBP2-AS1, SDCCAG8, SDE2, SDF2, SDF2L1, SDF4, SDHA, SDHAF1, SDHAF2, SDHAF3, SDHAF4, SDHAP1, SDHAP2, SDHAP3, SDHAP4, SDHB, SDHC, SDHD, SDR39U1, SDR42E1, SDSL, SEC11A, SEC11C, SEC13, SEC14L1,
SEC14L2, SEC14L4, SEC16A, SEC1P, SEC22A, SEC22B, SEC22C, SEC23A, SEC23A-AS1, SEC23B, SEC23IP, SEC24A, SEC24B, SEC24B-AS1, SEC31A, SEC61A1, SEC61A2, SEC61B, SEC61G, SEC61G-DT, SEC62, SEC63, SECISBP2, SECISBP2L, SEH1L,
SEL1L, SELENOF, SELENOH, SELENOI, SELENOK, SELENOM, SELENON, SELENOO, SELENOOLP, SELENOS, SELENOT, SELENOW, SEM1, SEMA3A, SEMA3B, SEMA3C, SEMA3F, SEMA4B, SEMA4C, SEMA6A, SEMA6C, SEMA7A, SENP1, SENP2, SENP3,
SENP5, SENP6, SENP7, SENP8, SEPHS1, SEPHS1P6, SEPSECS, SEPTIN1, SEPTIN10, SEPTIN11, SEPTIN2, SEPTIN3, SEPTIN4-AS1, SEPTIN5, SEPTIN7, SEPTIN7-DT, SEPTIN7P13, SEPTIN7P2, SEPTIN7P9, SEPTIN8, SEPTIN9, SERAC1, SERBP1, SERF2, SERGEF,
SERINC3, SERINC4, SERINC5, SERP1, SERPINB1, SERPINB6, SERPINB8, SERPINB9, SERPINE2, SERPING1, SERPINH1, SERPINI1, SERTAD1, SERTAD2, SERTAD3, SERTAD3-AS1, SESN1, SESN2, SESTD1, SET, SETBP1, SETD3, SETD4, SETD5, SETD6,
SETD9, SETDB1, SETDB2, SETMAR, SETX, SEZ6L2, SF1, SF3A1, SF3A2, SF3A3, SF3B1, SF3B2, SF3B3, SF3B4, SF3B5, SF3B6, SFI1, SFMBT1, SFN, SFPQ, SFR1, SFRP1, SFSWAP, SFT2D1, SFT2D2,
SFT2D3, SFTPC, SFXN1, SFXN2, SFXN3, SFXN4, SFXN5, SGCB, SGCE, SGF29, SGK1, SGK3, SGMS1, SGMS2, SGO1, SGO2, SGPL1, SGSM1, SGSM3, SGTA, SGTB, SH2B1, SH2B2, SH2B3, SH2D2A,
SH2D3A, SH2D4A, SH2D5, SH2D6, SH2D7, SH3BGR, SH3BGRL2, SH3BGRL3, SH3BP1, SH3BP2, SH3BP4, SH3BP5, SH3D19, SH3GL1, SH3GL3, SH3GLB1, SH3KBP1, SH3PXD2A-AS1, SH3PXD2B, SH3RF1, SH3RF2, SH3TC1, SH3YL1, SHANK2, SHARPIN
